Disease: dentin caries
Species: Rattus norvegicus
Database: Rat Genome Database disease ontology annotations
Identifier: DOID:10461
Synonyms: compound dental caries; dental caries extending into dentine
Parent terms: is a dental caries
Evidence codes: IEP expression pattern

Genes annotated directly (2):
- Camp (cathelicidin antimicrobial peptide): IEP PMID:29396644
- Fpr2 (formyl peptide receptor 2): IEP PMID:29396644
